Set: spinocerebellar ataxia
Organism: Homo sapiens
Source: Enrichr library OMIM Expanded
Set type: genes associated with a disease
Resource: http://www.omim.org/downloads

Genes (110):
- ADCY1 (adenylate cyclase 1)
- ADCY2 (adenylate cyclase 2)
- ADCY5 (adenylate cyclase 5)
- ADORA2A (adenosine A2a receptor)
- ADRB2 (adrenoceptor beta 2)
- AFG3L2 (AFG3 like matrix AAA peptidase subunit 2)
- AHR (aryl hydrocarbon receptor)
- AIP (AHR interacting HSP90 co-chaperone)
- AKAP13 (A-kinase anchoring protein 13)
- APC (APC regulator of Wnt signaling pathway)
- ARHGEF4 (Rho guanine nucleotide exchange factor 4)
- ARNT (aryl hydrocarbon receptor nuclear translocator)
- ATP2B3 (ATPase plasma membrane Ca2+ transporting 3)
- ATXN10 (ataxin 10)
- ATXN2 (ataxin 2)
- ATXN7 (ataxin 7)
- ATXN8OS (ATXN8 opposite strand lncRNA)
- AXIN2 (axin 2)
- BUB1 (BUB1 mitotic checkpoint serine/threonine kinase)
- CACNA1A (calcium voltage-gated channel subunit alpha1 A)
- CAV1 (caveolin 1)
- CAV3 (caveolin 3)
- CCND1 (cyclin D1)
- CDK1 (cyclin dependent kinase 1)
- CDX2 (caudal type homeobox 2)
- CEBPA (CCAAT enhancer binding protein alpha)
- CGA (glycoprotein hormones, alpha polypeptide)
- CLA3 (cerebellar ataxia 3 (cerebellar parenchyma disorder 1))
- COQ8A (coenzyme Q8A)
- CREB1 (cAMP responsive element binding protein 1)
- CREBBP (CREB binding lysine acetyltransferase)
- CRHR1 (corticotropin releasing hormone receptor 1)
- CSNK2A1 (casein kinase 2 alpha 1)
- CSNK2A2 (casein kinase 2 alpha 2)
- CTBP1 (C-terminal binding protein 1)
- CTNNB1 (catenin beta 1)
- CXCR2 (C-X-C motif chemokine receptor 2)
- DRD1 (dopamine receptor D1)
- DRD2 (dopamine receptor D2)
- EGFR (epidermal growth factor receptor)
- EP300 (EP300 lysine acetyltransferase)
- FGF14 (fibroblast growth factor 14)
- FOS (Fos proto-oncogene, AP-1 transcription factor subunit)
- FUS (FUS DNA/RNA binding protein)
- GIPC1 (GIPC PDZ domain containing family member 1)
- GNAI2 (G protein subunit alpha i2)
- GNAQ (G protein subunit alpha q)
- GNAS (GNAS complex locus)
- GTF2B (general transcription factor IIB)
- HDAC2 (histone deacetylase 2)
- HMGA2 (high mobility group AT-hook 2)
- HNF1A (HNF1 homeobox A)
- HNF1B (HNF1 homeobox B)
- HNF4A (hepatocyte nuclear factor 4 alpha)
- HSP90AA1 (heat shock protein 90 alpha family class A member 1)
- IGF1R (insulin like growth factor 1 receptor)
- IQGAP1 (IQ motif containing GTPase activating protein 1)
- ITPR1 (inositol 1,4,5-trisphosphate receptor type 1)
- JAK1 (Janus kinase 1)
- JAK2 (Janus kinase 2)
- KCNC3 (potassium voltage-gated channel subfamily C member 3)
- KCND3 (potassium voltage-gated channel subfamily D member 3)
- KPNA2 (karyopherin subunit alpha 2)
- LHB (luteinizing hormone subunit beta)
- LHCGR (luteinizing hormone/choriogonadotropin receptor)
- MEN1 (menin 1)
- NCOR2 (nuclear receptor corepressor 2)
- NFKB1 (nuclear factor kappa B subunit 1)
- NHERF1 (NHERF family PDZ scaffold protein 1)
- NR2F1 (nuclear receptor subfamily 2 group F member 1)
- OPRD1 (opioid receptor delta 1)
- PDYN (prodynorphin)
- PIK3R1 (phosphoinositide-3-kinase regulatory subunit 1)
- PLAG1 (PLAG1 zinc finger)
- PLEKHG4 (pleckstrin homology and RhoGEF domain containing G4)
- PMPCA (peptidase, mitochondrial processing subunit alpha)
- PNPT1 (polyribonucleotide nucleotidyltransferase 1)
- POLG (DNA polymerase gamma, catalytic subunit)
- POU2F1 (POU class 2 homeobox 1)
- PPARA (peroxisome proliferator activated receptor alpha)
- PPP2CA (protein phosphatase 2 catalytic subunit alpha)
- PPP2R2B (protein phosphatase 2 regulatory subunit Bbeta)
- PRKACA (protein kinase cAMP-activated catalytic subunit alpha)
- PRKCG (protein kinase C gamma)
- PTGIR (prostaglandin I2 receptor)
- PTK2 (protein tyrosine kinase 2)
- PTPN13 (protein tyrosine phosphatase non-receptor type 13)
- PTPRK (protein tyrosine phosphatase receptor type K)
- PTPRU (protein tyrosine phosphatase receptor type U)
- RELA (RELA proto-oncogene, NF-kB subunit)
- RGS18 (regulator of G protein signaling 18)
- SCA20 (spinocerebellar ataxia 20)
- SCAR3 (spinocerebellar ataxia, autosomal recessive 3)
- SCAX5 (Spinocerebellar ataxia, X-linked 5)
- SMAD1 (SMAD family member 1)
- SPTBN2 (spectrin beta, non-erythrocytic 2)
- STAT3 (signal transducer and activator of transcription 3)
- SYNE1 (spectrin repeat containing nuclear envelope protein 1)
- TBP (TATA-box binding protein)
- TDP1 (tyrosyl-DNA phosphodiesterase 1)
- TFAP2A (transcription factor AP-2 alpha)
- THRA (thyroid hormone receptor alpha)
- TPP1 (tripeptidyl peptidase 1)
- TSHB (thyroid stimulating hormone subunit beta)
- TSHR (thyroid stimulating hormone receptor)
- TTBK2 (tau tubulin kinase 2)
- TWNK (twinkle mtDNA helicase)
- VIPR1 (vasoactive intestinal peptide receptor 1)
- VPS13D (vacuolar protein sorting 13 homolog D)
- ZNF592 (zinc finger protein 592)
